Organism: Mus musculus
Source: Alliance of Genome Resources disease annotations
Evidence codes: IEA electronic annotation

Associated genes (1):
- Irf4 (interferon regulatory factor 4): implicated via orthology, IEA based on IRF4 (Hsa)

Disease: immunodeficiency 131
A primary immunodeficiency disease that is characterized by low IgM, IgG, and IgA serum levels, low plasma cell counts, abnormal T-cell subsets, and early graying of hair that has material basis in heterozygous or homozygous mutation in the IRF4 gene on chromosome 6p25.
Identifier: DOID:0061125
Synonyms: IMD131
Parent terms: is a autosomal dominant disease; is a primary immunodeficiency disease; is a lung disease
